Gene list: japanese spotted fever
Species: Homo sapiens
Database: Harmonizome dataset DISEASES Text-mining Gene-Disease Association Evidence Scores
Description: A spotted fever that has_material_basis_in Rickettsia japonica, which is transmitted_by ticks (Dermacentor taiwanensis and Haemaphysalis flava). The infection has_symptom fever, has_symptom eschars, has_symptom regional adenopathy, and has_symptom rash on extremities. (Human Disease Ontology, DOID_0050050)
Set type: disease
Association: gene-disease associations from automated text-mining of biomedical literature
Measurement: association by text-mining

Genes (13):
AFF2, YAP1, IFT122, IL2RA, CS, CRP, CXCL10, TNF, IL10, CCL2, GOT1, GOT2, SERPINC1
